GO term: phosphoenolpyruvate transmembrane import into Golgi lumen
Species: Saccharomyces cerevisiae S288C
Database: Gene Ontology annotations
Description: The directed movement of phosphoenolpyruvate into the Golgi lumen across the Golgi membrane.
Identifier: GO:1990536
Parent terms: is a phosphoenolpyruvate transmembrane transport
Aspect: biological process
Evidence codes: IBA biological aspect of ancestor

Genes annotated directly (2):
- SLY41 (Sly41p): involved in, IBA
- YJL193W (uncharacterized protein): involved in, IBA
